srp40
Homo sapiens, Harmonizome dataset GeneRIF Biological Term Annotations

Set type: biological term
Association: gene-biological term associations from literature-supported statements describing functions of genes
Measurement: association by literature curation

Genes (9):
CREM HNRNPA1 SRSF1 SRSF2 SRSF3 SRSF5 SRSF6 SRSF7 SRSF9
